# Niemann-Pick disease type B

Organism: Homo sapiens
Source: GenCC gene-disease validity submissions

Genes (1):
- SMPD1 (sphingomyelin phosphodiesterase 1): strong (autosomal recessive, Genomics England PanelApp); strong (autosomal recessive, Labcorp Genetics (formerly Invitae)) PMID:12369017 PMID:15221801; supportive (autosomal recessive, Orphanet) PMID:19405096; strong (autosomal recessive, PanelApp Australia) PMID:28164782 PMID:32280632

Identifier: MONDO:0011871
